microRNA set: BAT3 complex
Species: Homo sapiens
Database: miEAA, miRPathDB GO Cellular component mature

microRNAs (2):
- hsa-miR-34a-5p
- hsa-miR-760
